# external side of plasma membrane

Organism: Homo sapiens
Source: Harmonizome dataset GO Cellular Component Annotations 2015
Set type: cellular component

The leaflet of the plasma membrane that faces away from the cytoplasm and any proteins embedded or anchored in it or attached to its surface. (Gene Ontology, GO_0009897)

Genes (188):
ABCA1, ABCG1, ACE, ADA, ADGRA3, ADGRE1, ALCAM, AMOT, ANO1, ANPEP, ANTXR2, ANXA5, AQP4, ASTN1, ATP6AP2, B2M, B4GALT1, BCAM, BMPR1A, BTLA, CALR, CCR1, CCR4, CCR5, CCR7,
CD19, CD2, CD22, CD226, CD244, CD27, CD274, CD276, CD28, CD33, CD34, CD36, CD3E, CD4, CD40, CD40LG, CD44, CD5, CD69, CD74, CD79A, CD79B, CD80, CD83, CD86,
CD8A, CD8B, CD9, CDH13, CHRNA4, CHRNB2, CLCN3, CLPTM1, CR2, CTLA4, CTSV, CXCL10, CXCL12, CXCL9, CXCR3, CXCR4, CXCR5, DLK1, ECE1, ENG, ENOX2, ENPEP, EPHA5, FAS, FASLG,
FCER1A, FCER1G, FCER2, FCGR3A, FCRL6, FGA, FGB, FGF8, FGG, FLT3, GFRA3, GLRA1, GPC4, GPIHBP1, GSR, GYPA, HEG1, HFE, ICAM1, ICOS, IFNG, IL12RB1, IL12RB2, IL13, IL17A,
IL2RA, IL2RB, IL2RG, IL33R, IL4, IL6, IL6ST, IL7R, ITGA1, ITGA2, ITGA2B, ITGA3, ITGA4, ITGA5, ITGA6, ITGAE, ITGAL, ITGAM, ITGAV, ITGB1, ITGB6, KCNJ3, KDR, KIT, KLRD1,
L1CAM, LAG3, LAMP1, LDLR, LGALS3, LILRB1, MCAM, MFGE8, MS4A1, MS4A2, MUC17, NCAM1, NLGN1, NRCAM, P2RX7, P2RY12, PDCD1, PDGFRA, PDPN, PLET1, PTPRC, ROBO4, RTN4RL1, RTN4RL2, S1PR1,
SCNN1A, SCNN1B, SCNN1G, SCUBE1, SDC1, SELL, SELP, SEMA7A, SERPINA5, SLAMF1, SLC22A11, SLC2A4, STAB2, TAS2R16, TFRC, TGFBR2, TGFBR3, THBS1, THY1, TLR2, TLR4, TMC1, TMEM123, TNF, TNFRSF11A,
TNFRSF13B, TNFRSF13C, TNFRSF14, TNFRSF18, TNFRSF4, TNFRSF9, TNFSF13, TRPM8, UMODL1, VCAM1, VSIR, VTCN1, VWF

Link: http://amigo.geneontology.org/amigo/term/GO:0009897
